Transcription factor: E2F3 (E2F transcription factor 3)
Species: Homo sapiens
Database: ChEA3 tissue library, endocrine glands
Content: genes co-expressed with the factor in samples of this tissue

Co-expressed genes (300):
RAD18 ATAD2 ZBTB34 DTL NUP153 ZNF695 RCOR1 CDC25A YBX1 SHOX2 MCM10 ZNF367 E2F1 HASPIN C4orf46 NUP58 CUL2 YWHAZ RBM27 DDX20 SET URB2 XRCC3 NCAPG2 PVR
ZNF887P PLEKHF2 ERCC6L RBM24 YTHDF2 ARL5B KIRREL1 ARL13B GPR3 RBL1 NEMP1 M6PR LIN54 ODC1 RAD23B HACD2 ZNF281 SEC61A2 LTN1 DYRK3 CELF1 SOCS4 MCM7 CDK2 VMA21
ZKSCAN8 GAS2L3 ETF1 CHD1 RP4-814D15.1 ZNF35 RASAL2 FANCA POLA1 ULBP3 FAM111B AGFG1 HEATR1 ZNF441 BAZ1B GNG12 B3GNT5 HNRNPK C1orf216 OCLM TICRR YWHAG ELL SCML1 USP1
ZBTB9 ARL8B PI4K2A RLF TOPORS YES1 HMGB1P14 CDCA4 SPAG5 SLC3A2 ZBTB11 KPNA4 IFRD1 RALGAPA1P1 MASTL CDC6 ZNF433 SRP54 PRPS1P2 GORAB QSOX2 ZNF473 MTPN KIF24 MTND4P32
MKLN1 PPP2R2A RAD51AP1 PPAT SENP1 PAXBP1 RAB8B EZH2 SRPK2 PLK4 RPL21P121 NXT1 ZNF146 NEU1 GS1-124K5.12 POLR3D DOHH TWSG1 MAGEA12 ZNF317 HOXA1 PAICSP1 NUFIP2 ONECUT2 CFHR3
SLC19A2 ZNF627 USP36 CH507-236L23.2 CH507-338C24.2 DONSON MTND5P26 CDKN2A CCNE2 CTBP2P8 SRFBP1 TAF9 DNA2 TFRC TAS2R46 RHOQP1 SDCBP ALYREF PTBP3 ZNF670 ZFYVE1 RBM15 FERMT2 KLHL26 FANCB
FEM1C CHAF1A CABLES2 RP11-1070B7.2 TOPBP1 NFYA USPL1 XPO6 ZNF804A FOXJ3 DNAJC9 TRMT61A SURF4 CKS1BP3 MAGEC2 SUCLA2P2 RRN3 RPL7AP65 NCR3LG1 TXLNG TLCD3A KCTD5 TET1P1 MAPRE1 ATP6V1B2
TAF4 RP11-272L13.4 ZNF700 PTGER2 CCNT1 KCTD9 RP11-575G13.2 MCM2 MAGEA1 TAF9B CTDSPL2 BAG4 FRAT2 MAGEA2B RBM12 TOR1B RNF114 BATF3 SGPP1 MMP16 RHEB DIAPH3 TAF5 NXT2 DUTP2
LAMP2 TMEM38B ARRDC4 ZNF324 PPP1R15A SAR1A VPS18 PSMD8 ZNF398 SLBP CTD-2540L5.9 DNTTIP2 RP11-673E1.3 RAD17P2 ZNF625-ZNF20 TMEM201 NCS1 AC073091.2 PLAGL2 OR2L1P MAD2L2 EIF4H AC004980.10 RP11-335E8.1 MTCL3
PPM1AP1 CAVIN1 ZNF300 GEM PPRC1 KCTD7 WDR49 MAGEA2 BP-21201H5.1 ZNF878 ENTPD7 FUBP1 GAPVD1 PNP TTI1 PLD6 RP11-959I15.1 TUBA1B RPRD1B PTGS2 RP11-30H9.1 BLZF1 CTD-2561J22.2 GPNMB THAP12P3
TOP3A FERP1 ZNF443 HRK SLC35A2 MTATP6P19 RBM48P1 AMD1 ZNF800 RP11-235P11.1 KCTD4 TEX10 RFK RPL23AP30 HDGFL1 CSAG1 QRICH1 CBL NSD2 ALKBH1 AP1S2 KRT18P54 PEX13 COPS3 KLHL25
MAGEA3 BRAF CDKN2AIP RFC5 CERS1 CDC25C AKR7A2P1 SLC39A14 RP11-18B3.2 CRK VCX3A KLHL15 ADNP2 ZNF787 RP11-393I2.2 RBBP8 AFG2B NUP205 KYAT1 HEXB LCORL TRIM3 EXOSC10 VGF CLCF1
